Therapeutic Target Database, successful target

Drugs by highest clinical status
Approved: Rimiterol (modulator); Bitolterol (modulator); Nipradilol (modulator); Vibegron (agonist); Bopindolol (modulator); Mepindolol (modulator); Mirabegron (modulator); Trihexyphenidyl (agonist); Amosulalol (modulator)
Phase 2/3: ONO-2506 (agonist)
Phase 2: ASP-3652 (agonist); YM-430 (modulator); CP-331684 (agonist); LY-377604 (agonist); AZ-40140 (agonist); GW-427353 (agonist); LY-362884 (agonist); N-5984 (agonist); ZD2079 (agonist); APD418; CL-316,243 (agonist)
Phase 1/2: QLT-091568 (antagonist)
Phase 1: Laevo-Bambuterol (modulator); KUC-7483 (agonist); ZD7114 (agonist); BMS-196085 (inhibitor); KUL-7211 (modulator)
Discontinued in Preregistration: PW-2101 (antagonist); Epanolol (modulator)
Discontinued in Phase 3: Amibegron (agonist)
Discontinued in Phase 2: Rafabegron (modulator); PROXODOLOL (modulator); OBERADILOL MONOETHYL MALEATE (modulator); Tienoxolol (modulator); ALPRENOXIME HYDROCHLORIDE (modulator); Adaprolol maleate-SME (modulator)
Discontinued in Phase 1/2: NCX 950 (agonist)
Discontinued in Phase 1: SB 418790 (agonist); PAFENOLOL (modulator); RO-16-8714 (modulator); MN-246 (agonist)
Preclinical: CP-114271 (agonist); GCR-1087 (agonist); CL-314698 (agonist); L-742791 (agonist); L-751250 (agonist)
Terminated: SR-58894A (modulator); BMS-210285 (agonist); BRL 26830A (agonist); H-216/44 (modulator); SR-58878 (modulator); SM 11044 (agonist); BRL 37344 (agonist)
Investigative: MystiLol (blocker); xamoterol (agonist); T-0509 (agonist); LK 204-545 (antagonist); [3H](-)CGP 12177 (agonist); L-748337 (antagonist); NIHP (antagonist); (-)-Ro 363 (agonist); Trimetoquinol (agonist); cicloprolol (antagonist); zinterol (agonist); FMP-825 (agonist); ER-23006 (modulator); prenalterol (agonist); [125I]ICYP (agonist); iodocyanopindolol (antagonist); L748328 (antagonist); H87/07 (antagonist); SB251023 (agonist); Carazolol (agonist); 1-(1H-Indol-4-yloxy)-3-phenethylamino-propan-2-ol (inhibitor); [3H]CGP12177 (agonist); 1-(2-isopropylphenoxy)-3-morpholinopropan-2-ol (inhibitor); 1-(2-allylphenoxy)-3-morpholinopropan-2-ol (inhibitor); Trecadrine (agonist)

Function: Beta-3 is involved in the regulation of lipolysis and thermogenesis. Beta-adrenergic receptors mediate the catecholamine-induced activation of adenylate cyclase through the action of G proteins.
Class: GPCR rhodopsin
Synonyms: Beta3AR; Beta3-AR; Beta-3 adrenoreceptor; Beta-3 adrenoceptor; Beta-3 adrenergic receptor; B3AR; ADRB3R
Gene: ADRB3
Target: Adrenergic receptor beta-3 (ADRB3)
